Compound: Plerixafor
Species: Homo sapiens
Database: DSigDB
Evidence: PubChem bioassay activity

Targets (2):
- KMT2A (lysine methyltransferase 2A): Potency 22.3872 uM; Potency 31.6228 uM
- MEN1 (menin 1): Potency 22.3872 uM; Potency 31.6228 uM
